Organism: Xenopus tropicalis
Source: Gene Ontology annotations
Aspect: biological process
Evidence codes: IBA biological aspect of ancestor

Genes annotated directly: involved in, IBA (4):
myf6, myf5, myod1, myog

GO term: positive regulation of skeletal muscle fiber development
Any process that activates, maintains or increases the rate of skeletal muscle fiber development. Muscle fibers are formed by the maturation of myotubes. They can be classed as slow, intermediate/fast or fast.
Identifier: GO:0048743
Synonyms: positive regulation of skeletal muscle fibre development; positive regulation of skeletal myofiber development; positive regulation of skeletal myofibre development; up regulation of skeletal muscle fiber development; up-regulation of skeletal muscle fiber development; upregulation of skeletal muscle fiber development
Parent terms: is a positive regulation of cell development; is a positive regulation of skeletal muscle tissue development; is a regulation of skeletal muscle fiber development; is a positive regulation of striated muscle cell differentiation
Regulates: positively regulates skeletal muscle fiber development
